# epididymis (part 2 of 3)

Organism: Mus musculus
Source: Alliance of Genome Resources curated wild-type expression
Aspect: anatomical structure

Genes expressed here, continued:
- Mrpl22: (TS28, knock-in reporter) PMID:24194600
- Hcst: (TS28, knock-in reporter) PMID:24194600
- Slc7a13: (TS28, knock-in reporter) PMID:24194600
- Sstr3: (TS28, RT-PCR)
- Clgn: (TS28, RT-PCR)
- Ift22: (TS28, knock-in reporter) PMID:24194600
- Atp6v0a4: (TS28, knock-in reporter) PMID:24194600
- Vopp1: (TS28, knock-in reporter) PMID:24194600
- Tyms: (TS28, knock-in reporter) PMID:24194600
- Calhm1 (calcium homeostasis modulator 1): (TS28, knock-in reporter) PMID:24194600
- Ppm1f: (TS28, RT-PCR)
- Reg2: (TS28, knock-in reporter) PMID:24194600
- Fnbp1l: (TS28, knock-in reporter) PMID:24194600
- Gsdmc: (TS28, RNA in situ)
- Cdc34: (TS28, knock-in reporter) PMID:24194600
- Dcaf10: (TS28, knock-in reporter) PMID:24194600
- Spin1: (TS28, knock-in reporter) PMID:24194600
- Prkar2a: (TS28, RT-PCR)
- Gfod1 (glucose-fructose oxidoreductase domain containing 1): (TS28, knock-in reporter) PMID:24194600
- Cep250: (TS28, RT-PCR)
- Cbln4: (TS28, RNA in situ)
- Ccnd1: (TS28, RT-PCR)
- Pdk1: (TS28, knock-in reporter) PMID:24194600
- Ikzf5: (TS28, knock-in reporter) PMID:24194600
- 4930563E22Rik: (TS28, knock-in reporter) PMID:24194600
- Robo4: (TS28, knock-in reporter) PMID:24194600
- Nhsl1: (TS28, knock-in reporter) PMID:24194600
- Mcm7: (TS28, RT-PCR)
- Faim2: (TS28, RT-PCR)
- Rnf133: (TS28, knock-in reporter) PMID:24194600
- Gabra3: (TS28, RT-PCR)
- Egr4: (TS28, knock-in reporter) PMID:24194600
- Lhx1: (TS24, knock-in reporter) PMID:14695376; (TS23, knock-in reporter) PMID:14695376
- Cxadr (coxsackie virus and adenovirus receptor): (TS28, RT-PCR) PMID:21269662
- Wnt10a: (TS28, knock-in reporter) PMID:24194600
- Vps39: (TS28, knock-in reporter) PMID:24194600
- Tbx3: (TS27, RNA in situ) PMID:22223620
- Hspa1l: (TS28, RT-PCR)
- Ippk: (TS28, knock-in reporter) PMID:24194600
- Wfdc8: (TS28, RT-PCR) PMID:12909348
- Sqle: (TS28, RT-PCR)
- Rufy3: (TS28, knock-in reporter) PMID:24194600
- Prkcg: (TS28, RT-PCR)
- Rgs4: (TS28, RT-PCR)
- Trit1: (TS28, knock-in reporter) PMID:24194600
- Mdm2: (TS28, RT-PCR)
- Zbtb32: (TS28, knock-in reporter) PMID:24194600
- Ncoa7: (TS28, knock-in reporter) PMID:24194600
- Adam21: (TS28, RT-PCR)
- P2ry13: (TS28, knock-in reporter) PMID:24194600
- Ndrg2: (TS28, immunohistochemistry) PMID:16520977
- H2-D1: (TS28, RT-PCR)
- Dnttip1: (TS28, knock-in reporter) PMID:24194600
- Hspa4l: (TS28, RT-PCR)
- Oprl1: (TS28, RT-PCR)
- Unc13b: (TS28, knock-in reporter) PMID:24194600
- Adora1: (TS28, RT-PCR); (TS28, knock-in reporter) PMID:24194600
- Fan1: (TS28, knock-in reporter) PMID:24194600
- Nrk (Nik related kinase): (TS24, RNA in situ)
- Utrn: (TS28, RT-PCR)
- Eif2b4: (TS28, knock-in reporter) PMID:24194600
- Cd8b1 (CD8 subunit beta 1): (TS28, RT-PCR)
- Tubb4a (tubulin, beta 4A class IVA): (TS28, RT-PCR)
- Chdh: (TS28, knock-in reporter) PMID:24194600
- Ms4a3: (TS28, knock-in reporter) PMID:24194600
- Edn2: (TS28, knock-in reporter) PMID:24194600
- Spink2 (serine peptidase inhibitor, Kazal type 2): (TS28, knock-in reporter) PMID:24194600
- Fads1: (TS28, knock-in reporter) PMID:24194600
- Fut4: (TS28, immunohistochemistry) PMID:6113181; (TS23, immunohistochemistry) PMID:6113181
- Vegfb: (TS28, knock-in reporter) PMID:24194600; (TS28, RT-PCR)
- Nme2: (TS28, knock-in reporter) PMID:24194600
- Cd4: (TS28, RT-PCR)
- Sstr4: (TS28, RT-PCR); (TS28, knock-in reporter) PMID:24194600
- Ccr5: (TS28, RT-PCR)
- Brca2: (TS28, RT-PCR)
- Casp12 (caspase 12): (TS28, RT-PCR)
- Llgl2: (TS28, knock-in reporter) PMID:24194600
- Fstl1: (TS25, RNA in situ) PMID:17129766; (TS28, RT-PCR) PMID:20861081
- Prdx3: (TS28, RT-PCR)
- Cdkn2a: (TS26, RT-PCR) PMID:26934381
- Sox2: (TS28, RT-PCR)
- Ncoa5: (TS28, knock-in reporter) PMID:24194600
- Rhod: (TS28, RT-PCR)
- Lgals3bp: (TS28, RT-PCR)
- Lta: (TS28, knock-in reporter) PMID:24194600
- Ptpn11: (TS28, RT-PCR)
- Pde6b: (TS28, knock-in reporter) PMID:24194600
- Crygc: (TS28, knock-in reporter) PMID:24194600
- Fbxl22: (TS28, knock-in reporter) PMID:24194600
- Ctnnb1: (TS28, RT-PCR)
- Klf3: (TS28, RT-PCR)
- Tdo2 (tryptophan 2,3-dioxygenase): (TS28, knock-in reporter) PMID:24194600
- Rab40c: (TS28, knock-in reporter) PMID:24194600
- Slc25a25: (TS28, knock-in reporter) PMID:24194600
- Arhgef10: (TS28, knock-in reporter) PMID:24194600
- Ei24: (TS28, RT-PCR)
- Fstl3: (TS28, knock-in reporter) PMID:24194600
- Nid1: (TS28, RT-PCR)
- Ackr4: (TS28, RT-PCR)
- Adamts4: (TS28, RT-PCR)
- Cox15: (TS28, knock-in reporter) PMID:24194600
- Slc9a6: (TS28, RT-PCR)
- Phc3: (TS28, knock-in reporter) PMID:24194600
- Ntaq1: (TS28, knock-in reporter) PMID:24194600
- Irx1 (Iroquois homeobox 1): (TS28, knock-in reporter) PMID:24194600; (TS28, knock-in reporter) PMID:28746823
- Mtf1: (TS28, knock-in reporter) PMID:24194600
- Tiprl: (TS28, knock-in reporter) PMID:24194600
- Pigm: (TS28, knock-in reporter) PMID:24194600
- G6pdx: (TS28, RT-PCR) PMID:9169132; (TS28, northern) PMID:9169132
- Syn3: (TS28, knock-in reporter) PMID:24194600
- Adk: (TS28, RT-PCR)
- Hmx2: (TS28, knock-in reporter) PMID:24194600
- Nck1: (TS28, knock-in reporter) PMID:24194600
- Psap: (TS28, RT-PCR)
- Mmp9: (TS26, RT-PCR) PMID:26934381
- Ube2e2: (TS28, knock-in reporter) PMID:24194600
- Dgkq: (TS28, knock-in reporter) PMID:24194600
- Fzd5: (TS28, knock-in reporter) PMID:24194600
- Stx18: (TS28, knock-in reporter) PMID:24194600
- Gba1: (TS27, RNA in situ) PMID:11749048
- Cnnm2 (cyclin M2): (TS28, knock-in reporter) PMID:24194600
- Gck: (TS28, RT-PCR)
- Rapgef1: (TS28, knock-in reporter) PMID:24194600
- B3galt2: (TS28, RT-PCR)
- Gpr139: (TS28, knock-in reporter) PMID:24194600
- Akip1 (A kinase interacting protein 1): (TS28, knock-in reporter) PMID:24194600
- Kcnma1: (TS28, RT-PCR)
- Mrm3: (TS28, knock-in reporter) PMID:24194600
- Lrp5: (TS28, RT-PCR)
- Mdp1: (TS28, knock-in reporter) PMID:24194600
- Parp12: (TS28, knock-in reporter) PMID:24194600
- Ece2: (TS28, northern) PMID:10811845
- Rassf8: (TS28, knock-in reporter) PMID:24194600
- Phpt1: (TS28, knock-in reporter) PMID:24194600
- Pcgf2: (TS28, knock-in reporter) PMID:24194600
- Hoxa6: (TS28, RT-PCR)
- Tubb5: (TS28, RT-PCR)
- Gstt2: (TS28, RT-PCR)
- Kif2c: (TS28, knock-in reporter) PMID:24194600
- Txk: (TS28, knock-in reporter) PMID:24194600
- Cck: (TS28, knock-in reporter) PMID:24194600; (TS28, RT-PCR)
- Ppp1r26: (TS28, knock-in reporter) PMID:24194600
- Stx2: (TS28, knock-in reporter) PMID:24194600
- Gtpbp10: (TS28, knock-in reporter) PMID:24194600
- Akap11: (TS28, knock-in reporter) PMID:24194600
- Bmp8a: (TS28, RT-PCR)
- Crybb3: (TS28, knock-in reporter) PMID:24194600
- Cxcl17: (TS28, knock-in reporter) PMID:24194600
- Hgf: (TS28, RT-PCR)
- Mmp16: (TS28, RT-PCR)
- Sgpl1: (TS28, knock-in reporter) PMID:24194600
- Ift70a2: (TS28, knock-in reporter) PMID:24194600
- Pate4: (TS28, knock-in reporter) PMID:24194600
- Alas2: (TS28, RT-PCR)
- Eef1a2: (TS28, RT-PCR)
- Itga7: (TS28, RT-PCR)
- Bicd1 (BICD cargo adaptor 1): (TS28, knock-in reporter) PMID:24194600
- Itga5 (integrin alpha 5 (fibronectin receptor alpha)): (TS28, RT-PCR)
- Rilpl2: (TS28, knock-in reporter) PMID:24194600
- Cdh1: (TS28, RT-PCR)
- Amy: (TS28, RT-PCR)
- Prpf38b (PRP38 pre-mRNA processing factor 38 (yeast) domain containing B): (TS28, knock-in reporter) PMID:24194600
- Ogn: (TS28, knock-in reporter) PMID:24194600
- Rabl6: (TS28, knock-in reporter) PMID:24194600
- Rbm22: (TS28, knock-in reporter) PMID:24194600
- Popdc1: (TS28, knock-in reporter) PMID:24194600
- Efcab6: (TS28, knock-in reporter) PMID:24194600
- Htra4: (TS28, knock-in reporter) PMID:24194600
- Sofu1: (TS28, knock-in reporter) PMID:24194600
- Pkp4: (TS28, knock-in reporter) PMID:24194600
- Avpr1b: (TS28, RT-PCR)
- Castor1: (TS28, knock-in reporter) PMID:24194600
- Tsg101: (TS28, RT-PCR)
- Ska2: (TS28, knock-in reporter) PMID:24194600
- Klf14: (TS28, knock-in reporter) PMID:24194600
- Ipo8: (TS28, knock-in reporter) PMID:24194600
- Rras: (TS28, RT-PCR)
- Adamts18: (TS28, knock-in reporter) PMID:24194600
- Dip2a (disco interacting protein 2 homolog A): (TS28, RT-PCR) PMID:26605542; (TS28, RT-PCR) PMID:20861081
- Prkch: (TS28, RT-PCR); (TS28, knock-in reporter) PMID:24194600
- Plcb2: (TS28, knock-in reporter) PMID:24194600
- Adh1: (TS28, RNA in situ) PMID:8892527
- Nmral1: (TS28, knock-in reporter) PMID:24194600
- Mcam (melanoma cell adhesion molecule): (TS28, knock-in reporter) PMID:24194600
- Gp9: (TS28, knock-in reporter) PMID:24194600
- Slc18a1: (TS28, RT-PCR)
- Pdgfa: (TS28, RT-PCR)
- Gabpa: (TS28, northern) PMID:15656975; (TS28, RT-PCR) PMID:15656975
- Gabrp: (TS28, RT-PCR)
- Tmbim7: (TS28, knock-in reporter) PMID:24194600
- Spag4: (TS28, knock-in reporter) PMID:24194600
- Rgcc: (TS28, knock-in reporter) PMID:24194600
- Btnl1: (TS28, knock-in reporter) PMID:24194600
- Srms: (TS28, RT-PCR)
- Twf2: (TS28, knock-in reporter) PMID:24194600
- Rin3: (TS28, knock-in reporter) PMID:24194600
- Prdx2: (TS28, RT-PCR)
- Il21 (interleukin 21): (TS28, knock-in reporter) PMID:24194600
- Tmem119: (TS28, knock-in reporter) PMID:24194600
- Itgb4: (TS28, RT-PCR)
- Zdhhc23: (TS28, knock-in reporter) PMID:24194600
- Cpa3: (TS28, knock-in reporter) PMID:24194600
- Lrfn2: (TS28, knock-in reporter) PMID:24194600
- Txndc5: (TS28, knock-in reporter) PMID:24194600
- Ghr (growth hormone receptor): (TS28, RT-PCR)
- Bhlha9 (basic helix-loop-helix family, member a9): (TS28, knock-in reporter) PMID:24194600
- B3galnt1: (TS28, RT-PCR)
- Trip13 (thyroid hormone receptor interactor 13): (TS28, knock-in reporter) PMID:24194600
- Itgb2 (integrin beta 2): (TS28, RT-PCR)
- Slc6a12 (solute carrier family 6 (neurotransmitter transporter, betaine/GABA), member 12): (TS28, RT-PCR)
- Iqgap2: (TS28, knock-in reporter) PMID:24194600
- Ddrgk1: (TS28, knock-in reporter) PMID:24194600
- Cd5 (CD5 antigen): (TS28, knock-in reporter) PMID:24194600
- Fibin: (TS28, RT-PCR) PMID:21615908
- Sema5a (sema domain, seven thrombospondin repeats (type 1 and type 1-like), transmembrane domain (TM) and short cytoplasmic domain, (semaphorin) 5A): (TS28, RT-PCR)
- Pdia3: (TS28, RT-PCR)
- Tprn: (TS28, knock-in reporter) PMID:24194600
- Clca2: (TS28, RT-PCR)
- Erf: (TS28, knock-in reporter) PMID:24194600
- Abcg2: (TS28, knock-in reporter) PMID:24194600
- Cyp27a1 (cytochrome P450, family 27, subfamily a, polypeptide 1): (TS28, knock-in reporter) PMID:24194600
- Scx: (TS28, knock-in reporter) PMID:24194600; (TS26, RNA in situ) PMID:17497702
- Bcl2: (TS28, RT-PCR)
- Lcn2: (TS28, knock-in reporter) PMID:24194600
- Kif3c (kinesin family member 3C): (TS28, knock-in reporter) PMID:24194600
- Gata5 (GATA binding protein 5): (TS28, knock-in reporter) PMID:24194600
- Cd300e: (TS28, knock-in reporter) PMID:24194600
- Fbxo30: (TS28, knock-in reporter) PMID:24194600
- Rara: (TS28, RT-PCR)
- Ppard: (TS28, RT-PCR)
- Galnt17: (TS28, knock-in reporter) PMID:24194600
- Rln1: (TS28, knock-in reporter) PMID:24194600
- Plcb4: (TS28, knock-in reporter) PMID:24194600
- Ptpru: (TS28, knock-in reporter) PMID:24194600
- Grin2a (glutamate receptor, ionotropic, NMDA2A (epsilon 1)): (TS28, RT-PCR)
- Hoxa13: (TS28, RT-PCR) PMID:10210434
- Kcnab3: (TS28, knock-in reporter) PMID:24194600
- Pou2f3: (TS28, knock-in reporter) PMID:24194600
- St14: (TS28, knock-in reporter) PMID:24194600
- Sik1: (TS28, knock-in reporter) PMID:24194600
- Atp8a1: (TS28, RT-PCR)
- Rer1: (TS28, knock-in reporter) PMID:24194600
- Asf1a: (TS28, knock-in reporter) PMID:24194600
- Fkbpl: (TS28, knock-in reporter) PMID:24194600
- Rimklb: (TS28, knock-in reporter) PMID:24194600
- Top3a: (TS28, knock-in reporter) PMID:24194600
- Kmo: (TS28, knock-in reporter) PMID:24194600
- Ing2: (TS28, knock-in reporter) PMID:24194600
- P4hb: (TS28, knock-in reporter) PMID:24194600
- Chtf18: (TS28, knock-in reporter) PMID:24194600
- Fgd1: (TS28, RT-PCR)
- Ddit3: (TS28, knock-in reporter) PMID:24194600
- Uts2: (TS28, knock-in reporter) PMID:24194600
- Hmgn5: (TS28, northern) PMID:10692437
- Efna2: (TS28, knock-in reporter) PMID:24194600
- 1700088E04Rik: (TS28, knock-in reporter) PMID:24194600
- Cdkl4: (TS28, knock-in reporter) PMID:24194600
- Agtrap: (TS24, RNA in situ)
- Hacl1: (TS28, knock-in reporter) PMID:24194600
- Popdc3: (TS28, knock-in reporter) PMID:24194600
- Capn8: (TS28, knock-in reporter) PMID:24194600
- Spag17: (TS28, knock-in reporter) PMID:24194600
- Prkca (protein kinase C, alpha): (TS28, RT-PCR)
- Adipoq: (TS28, knock-in reporter) PMID:24194600
- Pcdh9: (TS28, knock-in reporter) PMID:24194600
- Gsdme: (TS28, RT-PCR)
- Gpsm1: (TS28, knock-in reporter) PMID:24194600
- Padi6: (TS28, knock-in reporter) PMID:24194600
- Nr3c1 (nuclear receptor subfamily 3, group C, member 1): (TS28, RT-PCR) PMID:30698747
- Fzd6: (TS28, RT-PCR)
- Ptms: (TS28, knock-in reporter) PMID:24194600
- Ovch2: (TS28, knock-in reporter) PMID:24194600
- Ccl9 (C-C motif chemokine ligand 9): (TS28, knock-in reporter) PMID:24194600; (TS28, RT-PCR)
- Fam151a: (TS28, knock-in reporter) PMID:24194600
- Rev3l: (TS28, knock-in reporter) PMID:24194600
- Dcxr: (TS28, knock-in reporter) PMID:24194600
- Lbx2 (ladybird homeobox 2): (TS28, RT-PCR) PMID:18304314; (TS27, RT-PCR) PMID:18304314; 1 more
- AB124611: (TS28, knock-in reporter) PMID:24194600
- Tlr2: (TS28, RT-PCR)
- Hpcal4: (TS28, knock-in reporter) PMID:24194600
- Afap1l2: (TS28, knock-in reporter) PMID:24194600
- Abo: (TS28, knock-in reporter) PMID:24194600
- Mpv17l2 (MPV17 mitochondrial membrane protein-like 2): (TS28, knock-in reporter) PMID:24194600
- Pcsk5: (TS28, RNA in situ) PMID:16354705; (TS28, knock-in reporter) PMID:24194600
- Arap1: (TS28, knock-in reporter) PMID:24194600
- Ptgdr: (TS28, knock-in reporter) PMID:24194600; (TS28, RT-PCR)
- Cgn: (TS28, knock-in reporter) PMID:24194600
- Folh1: (TS28, knock-in reporter) PMID:24194600
- Syt17: (TS28, knock-in reporter) PMID:24194600
- Baiap2: (TS28, knock-in reporter) PMID:24194600
- Pfdn6: (TS28, knock-in reporter) PMID:24194600
- Kcnh1: (TS28, RT-PCR)
- Dmp1: (TS28, knock-in reporter) PMID:24194600
- Ndufv1: (TS28, knock-in reporter) PMID:24194600
- Slc6a5: (TS28, knock-in reporter) PMID:24194600
- Elfn1 (leucine rich repeat and fibronectin type III, extracellular 1): (TS28, knock-in reporter) PMID:24194600
- Cd8a: (TS28, RT-PCR)
- Tspan18: (TS28, knock-in reporter) PMID:24194600
- Smc2: (TS28, RT-PCR)
- Wnt10b: (TS28, knock-in reporter) PMID:24194600
- Spef1: (TS28, knock-in reporter) PMID:24194600
- Erbb3: (TS28, RT-PCR)
- Catsperz: (TS28, knock-in reporter) PMID:24194600
- Lpin3: (TS28, knock-in reporter) PMID:24194600
- Vil1: (TS28, RT-PCR)
- Adgrb2: (TS28, knock-in reporter) PMID:24194600
- Ube2q1: (TS28, RT-PCR) PMID:23108111
- Dnm1: (TS28, knock-in reporter) PMID:24194600
- Unc119 (unc-119 lipid binding chaperone): (TS28, knock-in reporter) PMID:24194600
- Cabp4: (TS28, knock-in reporter) PMID:24194600
- Tcf7: (TS26, RT-PCR) PMID:26934381
- Drd2: (TS28, RT-PCR)
- Heg1: (TS28, knock-in reporter) PMID:24194600
- Epn3: (TS28, knock-in reporter) PMID:24194600
- Pde11a: (TS28, immunohistochemistry) PMID:33127481
- Fxyd7: (TS28, knock-in reporter) PMID:24194600
- N4bp3: (TS28, knock-in reporter) PMID:24194600
- Fam20a: (TS28, knock-in reporter) PMID:24194600
- Emilin3: (TS28, knock-in reporter) PMID:24194600
- Pax2: (TS28, RNase protection) PMID:8517925
- Podxl2: (TS28, knock-in reporter) PMID:24194600
- Irs1: (TS28, RT-PCR)
- Sox15: (TS28, RT-PCR)
- Pde2a: (TS28, immunohistochemistry) PMID:19506089
- Kcnk18: (TS28, knock-in reporter) PMID:24194600
- Sart1: (TS28, knock-in reporter) PMID:24194600
- Hoxd3: (TS28, RT-PCR)
- Lpar6: (TS28, knock-in reporter) PMID:24194600
- Fbp2: (TS28, RT-PCR)
- Zbtb43: (TS28, knock-in reporter) PMID:24194600
- Enkd1: (TS28, knock-in reporter) PMID:24194600
- Retsat: (TS28, knock-in reporter) PMID:24194600
- Atrip: (TS28, knock-in reporter) PMID:24194600
- Bad: (TS28, RT-PCR)
- Spata2: (TS28, knock-in reporter) PMID:24194600
- Hoxb7 (homeobox B7): (TS28, northern) PMID:1983116
- Mtnr1a: (TS28, RT-PCR)
- Hexb: (TS28, northern) PMID:7918686
- Spint4: (TS28, RT-PCR) PMID:12909348
- Retreg1: (TS28, northern) PMID:19838196
- Pla2g4b: (TS28, knock-in reporter) PMID:24194600
- Gpld1: (TS28, knock-in reporter) PMID:24194600
- Snx22: (TS28, knock-in reporter) PMID:24194600
- Hoxc12: (TS28, knock-in reporter) PMID:24194600
- Tada1: (TS28, knock-in reporter) PMID:24194600
- Nt5c1b: (TS28, knock-in reporter) PMID:24194600
- Rab11fip5: (TS28, knock-in reporter) PMID:24194600
- Rspo1: (TS28, knock-in reporter) PMID:24194600
- Tlk1: (TS28, knock-in reporter) PMID:24194600
- Adgrg6: (TS28, RT-PCR) PMID:21124978
- Fam53b (family with sequence similarity 53, member B): (TS28, knock-in reporter) PMID:24194600
- Col4a1: (TS26, immunohistochemistry) PMID:37335379; (TS28, RT-PCR)
- Kdr: (TS28, RT-PCR)
- Chst8: (TS28, knock-in reporter) PMID:24194600
- Apbb2: (TS28, knock-in reporter) PMID:24194600
- Prpf6 (pre-mRNA splicing factor 6): (TS28, knock-in reporter) PMID:24194600
- Kifc2: (TS28, knock-in reporter) PMID:24194600
- Tff3: (TS28, RT-PCR)
- Cd55: (TS28, RT-PCR)
- Atp1a4: (TS28, knock-in reporter) PMID:23229519
- Cfl1: (TS28, RNA in situ) PMID:11809832
- Rps29: (TS28, RT-PCR)
- Thbs4: (TS28, RT-PCR)
- H2-DMb1: (TS28, RT-PCR)
- Setd6: (TS28, knock-in reporter) PMID:24194600
- Dctn2: (TS28, knock-in reporter) PMID:24194600
- Rxfp1: (TS28, RT-PCR) PMID:15256493
- Mgl2: (TS28, knock-in reporter) PMID:24194600
- Mlh3: (TS28, knock-in reporter) PMID:24194600
- Itgb1 (integrin beta 1 (fibronectin receptor beta)): (TS28, RT-PCR)
- Sacm1l: (TS28, knock-in reporter) PMID:24194600
- Ca9: (TS28, western) PMID:15385577; (TS28, immunohistochemistry) PMID:15385577
- Slc39a5: (TS28, knock-in reporter) PMID:24194600
- Tfap4: (TS28, knock-in reporter) PMID:24194600
- Gas1: (TS28, RT-PCR)
- Sostdc1: (TS28, knock-in reporter) PMID:24194600
- Lmbr1: (TS28, RT-PCR)
- Ppp1r35: (TS28, knock-in reporter) PMID:24194600
- Tmem181a: (TS28, knock-in reporter) PMID:24194600
- Hccs: (TS28, RT-PCR)
- Fam184b: (TS28, knock-in reporter) PMID:24194600
- Ric8a: (TS28, knock-in reporter) PMID:24194600
- Bax: (TS28, RT-PCR)
- Pafah1b2: (TS28, RT-PCR)
- S100a6 (S100 calcium binding protein A6 (calcyclin)): (TS28, knock-in reporter) PMID:24194600
- Snx27: (TS28, knock-in reporter) PMID:24194600
- Akr1b8: (TS28, knock-in reporter) PMID:24194600
- Tmem97: (TS28, knock-in reporter) PMID:24194600
- Zdhhc3: (TS28, knock-in reporter) PMID:24194600
- Fabp3: (TS28, RT-PCR)
- Npm3: (TS28, knock-in reporter) PMID:24194600
- Efs: (TS28, RT-PCR)
- 4933427D14Rik: (TS28, knock-in reporter) PMID:24194600
- Flii: (TS28, knock-in reporter) PMID:24194600
- C1qtnf5: (TS28, knock-in reporter) PMID:24194600
- Kcnj12: (TS28, RT-PCR)
- Fcrla: (TS28, knock-in reporter) PMID:24194600
- Prkcq: (TS28, RT-PCR); (TS28, knock-in reporter) PMID:24194600
- Rnf112: (TS28, knock-in reporter) PMID:24194600
- Siglec1: (TS28, knock-in reporter) PMID:24194600
- Adcyap1r1: (TS28, knock-in reporter) PMID:24194600
- Pvalb: (TS28, RT-PCR)
- Irgm1: (TS28, RT-PCR)
- Il6ra: (TS28, knock-in reporter) PMID:24194600
- 1700010I14Rik: (TS28, knock-in reporter) PMID:24194600
- Nsf (N-ethylmaleimide sensitive fusion protein): (TS28, knock-in reporter) PMID:24194600
- Spata22 (spermatogenesis associated 22): (TS28, knock-in reporter) PMID:24194600
- Adissp: (TS28, knock-in reporter) PMID:24194600
- Gprc5b: (TS28, knock-in reporter) PMID:24194600
- Rrad: (TS28, knock-in reporter) PMID:24194600
- Cfi: (TS28, RT-PCR)
- Snph: (TS28, knock-in reporter) PMID:24194600
- Timm22: (TS28, knock-in reporter) PMID:24194600
- Adck2: (TS28, knock-in reporter) PMID:24194600
- Pip4k2c: (TS28, knock-in reporter) PMID:24194600
- Sqstm1: (TS28, RT-PCR)
- Slc1a1: (TS28, RT-PCR); (TS28, knock-in reporter) PMID:24194600
- Nf1: (TS28, RT-PCR)
- Slc46a3: (TS28, knock-in reporter) PMID:24194600
- Bhlhe40: (TS28, knock-in reporter) PMID:24194600
- Casc3: (TS28, knock-in reporter) PMID:24194600
- Nefh: (TS28, RT-PCR)
- Tmem184b: (TS28, knock-in reporter) PMID:24194600
- Negr1: (TS28, knock-in reporter) PMID:24194600
- Arrdc1: (TS28, knock-in reporter) PMID:24194600
- Serpinb2: (TS28, knock-in reporter) PMID:24194600
- Mrps22: (TS28, knock-in reporter) PMID:24194600
- Gdf5: (TS26, RT-PCR) PMID:26934381
- Ranbp2: (TS28, knock-in reporter) PMID:24194600
- Htra2: (TS28, knock-in reporter) PMID:24194600
- Lmnb1: (TS28, RT-PCR)
- Gramd1c: (TS28, knock-in reporter) PMID:24194600
- Atf7ip: (TS28, RNA in situ) PMID:10777215
- Hoxa5: (TS28, RT-PCR); (TS24, RNA in situ)
- Lamtor1 (late endosomal/lysosomal adaptor, MAPK and MTOR activator 1): (TS28, knock-in reporter) PMID:24194600
- Rrbp1: (TS28, northern) PMID:11167022
- Kcnj3: (TS28, knock-in reporter) PMID:24194600; (TS28, RT-PCR)
- Cxcl3: (TS28, knock-in reporter) PMID:24194600
- Galr1 (galanin receptor 1): (TS28, RT-PCR)
- Synm: (TS28, knock-in reporter) PMID:24194600
- Scn9a: (TS28, RT-PCR)
- Braf: (TS28, RT-PCR)
- Dnajc3: (TS28, RT-PCR)
- Zic2: (TS28, RT-PCR)
- Cd27: (TS28, RT-PCR)
- Slc9d1: (TS28, knock-in reporter) PMID:24194600
- Bcl2l1: (TS28, RT-PCR)
- Retreg3: (TS28, northern) PMID:19838196
- Sp5: (TS28, knock-in reporter) PMID:24194600
- Ghrh: (TS28, RT-PCR); (TS28, knock-in reporter) PMID:24194600
- Gpr83: (TS28, RT-PCR)
- Fkbp5: (TS28, RT-PCR); (TS28, knock-in reporter) PMID:24194600
- Serpinb5: (TS28, knock-in reporter) PMID:24194600; (TS28, RT-PCR)
- Adam8: (TS28, knock-in reporter) PMID:24194600
- Mybl2: (TS28, knock-in reporter) PMID:24194600
- Zfp36l1: (TS28, RT-PCR)
- Cd44: (TS28, RT-PCR); (TS26, RT-PCR) PMID:26934381
- Cdkn1c: (TS28, knock-in reporter) PMID:24194600
- Otoa: (TS28, knock-in reporter) PMID:24194600
- P3h3: (TS28, knock-in reporter) PMID:24194600
- Gbgt1: (TS28, knock-in reporter) PMID:24194600
- Cd40 (CD40 antigen): (TS28, RT-PCR); (TS28, knock-in reporter) PMID:24194600
- Dsc2: (TS28, RT-PCR)
- Slc2a2: (TS28, knock-in reporter) PMID:24194600
- Wnt5a: (TS28, RT-PCR)
- Drd3: (TS28, RT-PCR)
- Acap1: (TS28, knock-in reporter) PMID:24194600
- Ptpn18: (TS28, RT-PCR)
- Rad51ap1: (TS28, knock-in reporter) PMID:24194600
- Aard: (TS28, knock-in reporter) PMID:24194600
- Tgm3: (TS28, knock-in reporter) PMID:24194600
- Sst: (TS28, knock-in reporter) PMID:24194600
- Gabrr2: (TS28, knock-in reporter) PMID:24194600
- Papln: (TS28, knock-in reporter) PMID:24194600
- Retreg2: (TS28, northern) PMID:19838196
- Ccrl2: (TS28, RT-PCR)
- Calb2: (TS28, RT-PCR)
- Riok2: (TS28, knock-in reporter) PMID:24194600
- Ypel3: (TS28, knock-in reporter) PMID:24194600
- Slc7a8: (TS28, RT-PCR)
- Pon1: (TS28, RT-PCR)
- Dpm3: (TS28, knock-in reporter) PMID:24194600
- Ezr (ezrin): (TS28, RT-PCR)
- Nipal3: (TS28, northern) PMID:19738379
- Samd9l: (TS28, knock-in reporter) PMID:24194600
- Stk16: (TS28, knock-in reporter) PMID:24194600
- Nmb: (TS28, knock-in reporter) PMID:24194600
- H2-Q10: (TS28, knock-in reporter) PMID:24194600
- Sox6 (SRY (sex determining region Y)-box 6): (TS28, RT-PCR)
- Zzef1 (zinc finger, ZZ-type with EF hand domain 1): (TS28, knock-in reporter) PMID:24194600
- Thsd7a (thrombospondin, type I, domain containing 7A): (TS28, knock-in reporter) PMID:24194600
- Cenpo: (TS28, knock-in reporter) PMID:24194600
- Adar: (TS28, knock-in reporter) PMID:24194600
- Ccndbp1: (TS28, RT-PCR)
- Opn1sw: (TS28, RT-PCR)
- Fdxacb1: (TS28, knock-in reporter) PMID:24194600
- Frzb: (TS28, RT-PCR)
- Haao: (TS28, knock-in reporter) PMID:24194600
- Adcy7: (TS28, RT-PCR)
- Fnta: (TS28, knock-in reporter) PMID:24194600; (TS28, RT-PCR)
- Ankub1 (ankyrin repeat and ubiquitin domain containing 1): (TS28, knock-in reporter) PMID:24194600
- Mc1r (melanocortin 1 receptor): (TS28, knock-in reporter) PMID:24194600
- Col8a1: (TS28, knock-in reporter) PMID:24194600
- Eppin: (TS28, northern) PMID:12909348; (TS28, RT-PCR) PMID:12909348
- Rab34: (TS28, knock-in reporter) PMID:24194600
- Snx3: (TS28, knock-in reporter) PMID:24194600
- Elf3: (TS28, knock-in reporter) PMID:24194600
- Ipp: (TS28, knock-in reporter) PMID:24194600
- Kcnq2 (potassium voltage-gated channel, subfamily Q, member 2): (TS28, RT-PCR)
- Gpr20: (TS28, knock-in reporter) PMID:24194600
- Gopc: (TS28, knock-in reporter) PMID:24194600
- Rps4x: (TS28, RT-PCR)
- Igfbp7: (TS24, RNA in situ); (TS28, RT-PCR)
- Hoxb9: (TS28, RT-PCR)
- Mplkip (M-phase specific PLK1 intereacting protein): (TS28, knock-in reporter) PMID:24194600
- Map2k6: (TS28, RT-PCR)
- Itga2: (TS28, RT-PCR)
- Nsg1: (TS28, knock-in reporter) PMID:24194600
- Ntrk1: (TS27, western) PMID:10491653
- Fndc7: (TS28, knock-in reporter) PMID:24194600
- Tdrp: (TS28, knock-in reporter) PMID:24194600
- Pafah1b3: (TS28, RT-PCR)
- Xiap: (TS28, RT-PCR)
- Rab20: (TS28, knock-in reporter) PMID:24194600
- Bbs4: (TS28, knock-in reporter) PMID:24194600
- Dbr1: (TS28, knock-in reporter) PMID:24194600
- P2ry1: (TS28, RT-PCR)
- Hemgn: (TS28, knock-in reporter) PMID:24194600
- Drd4: (TS28, RT-PCR)
- Lif: (TS28, RNase protection) PMID:7689430
- Il1r2: (TS28, knock-in reporter) PMID:24194600
- Mapk1: (TS28, RT-PCR)
- Erbb2: (TS28, RT-PCR)
- Htr5b: (TS28, RT-PCR)
- Hspg2: (TS28, immunohistochemistry) PMID:9337134; (TS28, RT-PCR)
- Itgb5: (TS28, RT-PCR)
- Micos13: (TS28, knock-in reporter) PMID:24194600
- Oas1g: (TS28, knock-in reporter) PMID:24194600
- Sfxn1: (TS28, knock-in reporter) PMID:24194600
- Eno2: (TS28, RT-PCR)
- Nek7: (TS28, knock-in reporter) PMID:24194600
- Nudt19: (TS28, knock-in reporter) PMID:24194600
- Stim2: (TS28, knock-in reporter) PMID:24194600
- Cyb5r3: (TS28, knock-in reporter) PMID:24194600
- Cr1l (complement C3b/C4b receptor 1 like): (TS28, RT-PCR); (TS28, knock-in reporter) PMID:24194600
- Gpr158: (TS28, knock-in reporter) PMID:24194600
- Lrfn3: (TS28, knock-in reporter) PMID:24194600
- Ptpn14 (protein tyrosine phosphatase, non-receptor type 14): (TS28, knock-in reporter) PMID:24194600
- Csnk2a1: (TS28, RT-PCR)
- Epha6: (TS28, knock-in reporter) PMID:24194600
- Sipa1l1: (TS28, knock-in reporter) PMID:24194600
- Timp1: (TS28, northern) PMID:9285822
- Ciz1: (TS28, RT-PCR) PMID:22366453
- Sidt1: (TS28, knock-in reporter) PMID:24194600
- Trp53: (TS28, RT-PCR)
- Rilp: (TS28, knock-in reporter) PMID:24194600
- Slc39a7: (TS28, knock-in reporter) PMID:24194600
- Ezh2: (TS28, RT-PCR)
- Satb1: (TS28, knock-in reporter) PMID:24194600
- Hirip3: (TS28, knock-in reporter) PMID:24194600
- Ptpro: (TS28, RT-PCR)
- Pdk4: (TS28, knock-in reporter) PMID:24194600
- Prodh: (TS28, knock-in reporter) PMID:24194600
- Rap2b: (TS28, knock-in reporter) PMID:24194600
- C1qtnf7: (TS28, knock-in reporter) PMID:24194600
- Gcsam: (TS28, RT-PCR)
- Kpna1: (TS28, RT-PCR)
- Arg1: (TS28, RT-PCR)
- Itsn2: (TS28, knock-in reporter) PMID:24194600
- Clec4a4: (TS28, knock-in reporter) PMID:24194600
- H3f3b: (TS28, knock-in reporter) PMID:24194600
- Dbn1: (TS28, knock-in reporter) PMID:24194600
- Jup: (TS28, immunohistochemistry) PMID:8821035; (TS28, RT-PCR); 1 more

Identifier: EMAPA:19290
Parent terms: is a male reproductive gland or organ; part of male reproductive system
Child terms with annotated genes: caput epididymis (15); cauda epididymis (12); corpus epididymis (10); epithelium of epididymis (33); muscle layer of epididymis (6); vasculature of epididymis (1); developing vasculature system of epididymis (1); epididymal fat pad (36)
